GAD Gene-Disease Associations
Organism: Homo sapiens
Source: Harmonizome
Gene-disease associations curated from genetic association studies

asthma; endothelium dependent dilatation: ACE, NOS3
  disease cluster belonging to disease group immune (Genetic Association Database)
coronary heart disease in non-insulin-dependent diabetic: ACE
  disease cluster belonging to disease group cardiovascular (Genetic Association Database)
hyperhomocysteinemia; thrombosis; venous thrombosis: MTHFR
  disease cluster belonging to disease group metabolic (Genetic Association Database)
body weight; diabetes mellitus, type 1; obesity; pregnancy in diabetics: LEP, LEPR
  disease cluster belonging to disease group metabolic (Genetic Association Database)
cocarcinogenesis; esophageal neoplasms; oesophageal neoplasm: ALDH2
  disease cluster belonging to disease group cancer (Genetic Association Database)
glucosephosphate dehydrogenase deficiency; malaria: G6PD
  disease cluster belonging to disease group unknown (Genetic Association Database)
diabetes mellitus, type 2; insulin resistance; obesity: BMPR1A, GSTK1
  disease cluster belonging to disease group metabolic (Genetic Association Database)
carcinoma, squamous cell; hypopharyngeal neoplasms; squamous cell carcinoma: TP53
  disease cluster belonging to disease group cancer (Genetic Association Database)
diabetes, type 2; insulin; leptin: LEP
  disease cluster belonging to disease group metabolic (Genetic Association Database)
atrophy; gastritis; helicobacter infections; metaplasia: CXCL8, TNF
  disease cluster belonging to disease group unknown (Genetic Association Database)
gastritis: IL1B, IL1RN, MUC1, SSPN
  A stomach disease that is an inflammation of the lining of the stomach. (Human Disease Ontology, DOID_4029)
apoplexy; diabetes mellitus, insulin-dependent; diabetes mellitus, type 1; multiple sclerosis; stroke: TNF
  disease cluster belonging to disease group unknown (Genetic Association Database)
hypereosinophilic syndrome; leukemia, myelogenous, chronic, bcr-abl positive: IL4, IL5RA
  disease cluster belonging to disease group cancer (Genetic Association Database)
renal failure, chronic: ACSM3
duodenal ulcer; dyspepsia; helicobacter infections; stomach neoplasms: IL1B, IL1RN
  disease cluster belonging to disease group cancer (Genetic Association Database)
memory, short-term: ADGRL3, ANKS1B, CHST8, DRD2, GPR137B, ITSN2
  Remembrance of information for a few seconds to hours. (Experimental Factor Ontology, EFO_0004335)
high density lipoprotein levels.: LPL
  disease cluster belonging to disease group other (Genetic Association Database)
arteriosclerosis; brain ischemia; carotid artery diseases; cerebrovascular disorders: MMP9
  disease cluster belonging to disease group cardiovascular (Genetic Association Database)
hypersensitivity; skin diseases: HLA-A, HLA-B, HLA-C, HLA-DRB1
  disease cluster belonging to disease group immune (Genetic Association Database)
c-reactive protein; fibrinogen; coronary artery bypass graft: HMOX1
  disease cluster belonging to disease group immune (Genetic Association Database)
cardiovascular diseases; chronic renal failure; inflammation; kidney failure, chronic: IL6
  disease cluster belonging to disease group cardiovascular (Genetic Association Database)
breast neoplasms; radiodermatitis: ABCA1, IL12RB2
  disease cluster belonging to disease group cancer (Genetic Association Database)
ethmoid intestinal-type adenocarcinoma: CYP1A1, GSTM1
  disease cluster belonging to disease group cancer (Genetic Association Database)
diabetic nephropathy.: MTHFR
  disease cluster belonging to disease group renal (Genetic Association Database)
asthma; chronic obstructive pulmonary disease/copd: CXCR2
  disease cluster belonging to disease group immune (Genetic Association Database)
arthritis; sarcoidosis; skin diseases; syndrome; uveitis; vision, low: NOD2
  disease cluster belonging to disease group immune (Genetic Association Database)
coronary disease; coronary heart disease; metabolic syndrome x: ACE, MAOA, PON1
  disease cluster belonging to disease group metabolic (Genetic Association Database)
chronic renal failure; focal segmental glomsclerosis; glomerulosclerosis, focal segmental; kidney failure, chronic; nephrotic syndrome: NPHS2
  disease cluster belonging to disease group unknown (Genetic Association Database)
beta-cell function; diabetes, type 1: NEUROD1
  disease cluster belonging to disease group immune (Genetic Association Database)
leukemia; methotrexate levels: SLC19A1
  disease cluster belonging to disease group cancer (Genetic Association Database)
